Gene list: SSX3
Species: Homo sapiens
Database: Harmonizome dataset Pathway Commons Protein-Protein Interactions
Description: synovial sarcoma, X breakpoint 3. The product of this gene belongs to the family of highly homologous synovial sarcoma X (SSX) breakpoint proteins. These proteins may function as transcriptional repressors. They are also capable of eliciting spontaneous humoral and cellular immune responses in cancer patients, and are potentially useful targets in cancer vaccine-based immunotherapy. While some of the related SSX genes are involved in t(X;18)(p11.2;q11.2) translocations that are characteristically found in all synovial sarcomas, this gene does not appear to be involved in such translocations. [provided by RefSeq, Jul 2013] (NCBI Entrez Gene Database, 10214)
Link: http://www.ncbi.nlm.nih.gov/gene/10214
Set type: interacting protein
Association: protein-protein associations from low-throughput or high-throughput protein-protein interaction data
Measurement: association by data aggregation

Genes (7):
- DDIT3 (DNA damage inducible transcript 3)
- PCBD2 (pterin-4 alpha-carbinolamine dehydratase 2)
- SSX2IP (SSX family member 2 interacting protein)
- ZBTB25 (zinc finger and BTB domain containing 25)
- ZBTB3 (zinc finger and BTB domain containing 3)
- ZNF496 (zinc finger protein 496)
- ZSCAN1 (zinc finger and SCAN domain containing 1)
